# pre-mRNA catabolic process (GO:1990261)

Organism: Homo sapiens
Source: miEAA, GO Annotations indirect mature

microRNAs (6):
- hsa-miR-302c-5p
- hsa-miR-3692-3p
- hsa-miR-4436b-5p
- hsa-miR-4705
- hsa-miR-4719
- hsa-miR-6509-3p
